Organism: Homo sapiens
Source: miEAA, GO Annotations indirect mature

microRNAs (115):
hsa-let-7a-5p hsa-miR-101-3p hsa-miR-122-5p hsa-miR-1225-3p hsa-miR-1227-3p hsa-miR-122b-5p hsa-miR-1233-3p hsa-miR-1238-3p hsa-miR-124-3p hsa-miR-125a-5p hsa-miR-1270 hsa-miR-1304-3p hsa-miR-1827 hsa-miR-183-5p hsa-miR-186-5p hsa-miR-1910-3p hsa-miR-192-5p hsa-miR-20b-3p hsa-miR-2114-5p hsa-miR-215-5p hsa-miR-219a-2-3p hsa-miR-219b-3p hsa-miR-23a-5p hsa-miR-23b-5p hsa-miR-2467-3p
hsa-miR-2682-3p hsa-miR-29a-3p hsa-miR-302f hsa-miR-30a-5p hsa-miR-30b-5p hsa-miR-30c-5p hsa-miR-30d-5p hsa-miR-30e-5p hsa-miR-3149 hsa-miR-3167 hsa-miR-3190-5p hsa-miR-3198 hsa-miR-320b hsa-miR-324-5p hsa-miR-3612 hsa-miR-3664-3p hsa-miR-3681-5p hsa-miR-3714 hsa-miR-377-5p hsa-miR-3910 hsa-miR-3926 hsa-miR-3940-3p hsa-miR-3940-5p hsa-miR-3975 hsa-miR-423-3p
hsa-miR-423-5p hsa-miR-4252 hsa-miR-4257 hsa-miR-4309 hsa-miR-4421 hsa-miR-4460 hsa-miR-4464 hsa-miR-4507 hsa-miR-455-3p hsa-miR-4635 hsa-miR-4649-3p hsa-miR-4653-3p hsa-miR-4683 hsa-miR-4695-5p hsa-miR-4722-5p hsa-miR-4727-3p hsa-miR-4748 hsa-miR-4768-3p hsa-miR-4772-3p hsa-miR-4793-3p hsa-miR-483-3p hsa-miR-484 hsa-miR-5001-3p hsa-miR-506-3p hsa-miR-508-5p
hsa-miR-5089-5p hsa-miR-510-5p hsa-miR-512-5p hsa-miR-548s hsa-miR-5588-3p hsa-miR-5699-3p hsa-miR-6086 hsa-miR-615-3p hsa-miR-620 hsa-miR-635 hsa-miR-6499-3p hsa-miR-650 hsa-miR-6511a-5p hsa-miR-6512-3p hsa-miR-6516-5p hsa-miR-665 hsa-miR-670-3p hsa-miR-6720-5p hsa-miR-6746-5p hsa-miR-6748-3p hsa-miR-6771-5p hsa-miR-6774-5p hsa-miR-6781-3p hsa-miR-6807-5p hsa-miR-6808-5p
hsa-miR-6839-3p hsa-miR-6840-3p hsa-miR-6849-3p hsa-miR-6849-5p hsa-miR-6889-3p hsa-miR-6890-3p hsa-miR-6893-5p hsa-miR-766-3p hsa-miR-7703 hsa-miR-7977 hsa-miR-876-5p hsa-miR-877-3p hsa-miR-891a-3p hsa-miR-93-5p hsa-miR-940

microRNA set: cell cycle phase transition (GO:0044770)
